17304354-Table2s
Homo sapiens, Harmonizome dataset GeneSigDB Published Gene Signatures

Study: PMID:17304354
Link: http://genesigdb.org/genesigdb/signaturedetail.jsp?signatureId=17304354-Table2s
Set type: PubMedID
Association: gene-PubMedID associations by PubMedID of publication reporting gene signature
Measurement: association by data aggregation

Genes (131):
- CPVL (carboxypeptidase vitellogenic like)
- VEGFA (vascular endothelial growth factor A)
- PTGS2 (prostaglandin-endoperoxide synthase 2)
- PEA15 (proliferation and apoptosis adaptor protein 15)
- EREG (epiregulin)
- GRN (granulin precursor)
- CTSB (cathepsin B)
- GNB4 (G protein subunit beta 4)
- PPIF (peptidylprolyl isomerase F)
- KLF4 (KLF transcription factor 4)
- FABP5P11 (fatty acid binding protein 5 pseudogene 11)
- SULF2 (sulfatase 2)
- LGMN (legumain)
- APBA2 (amyloid beta precursor protein binding family A member 2)
- TACSTD2 (tumor associated calcium signal transducer 2)
- HLA-DRB4 (major histocompatibility complex, class II, DR beta 4)
- GPRASP1 (G protein-coupled receptor associated sorting protein 1)
- TFPI (tissue factor pathway inhibitor)
- THBD (thrombomodulin)
- PTX3 (pentraxin 3)
- TSPAN13 (tetraspanin 13)
- ALDH2 (aldehyde dehydrogenase 2 family member)
- MIR147B (microRNA 147b)
- IL1B (interleukin 1 beta)
- TRIB1 (tribbles pseudokinase 1)
- TOP2A (DNA topoisomerase II alpha)
- CD74 (CD74 molecule)
- IFI30 (IFI30 lysosomal thiol reductase)
- LILRA6 (leukocyte immunoglobulin like receptor A6)
- COTL1 (coactosin like F-actin binding protein 1)
- SORL1 (sortilin related receptor 1)
- CSF2RB (colony stimulating factor 2 receptor subunit beta)
- HLA-DQA2 (major histocompatibility complex, class II, DQ alpha 2)
- LMO2 (LIM domain only 2)
- IL1RN (interleukin 1 receptor antagonist)
- NAPSB (napsin B aspartic peptidase (pseudogene))
- CXCL2 (C-X-C motif chemokine ligand 2)
- JCHAIN (joining chain of multimeric IgA and IgM)
- SLC7A11 (solute carrier family 7 member 11)
- RBM47 (RNA binding motif protein 47)
- LILRB2 (leukocyte immunoglobulin like receptor B2)
- APOBEC3B (apolipoprotein B mRNA editing enzyme catalytic subunit 3B)
- HLA-DRB5 (major histocompatibility complex, class II, DR beta 5)
- SERPINF1 (serpin family F member 1)
- CLEC4A (C-type lectin domain family 4 member A)
- CD36 (CD36 molecule (CD36 blood group))
- ENTPD1 (ectonucleoside triphosphate diphosphohydrolase 1)
- ITGA6 (integrin subunit alpha 6)
- SERPINB2 (serpin family B member 2)
- CSTA (cystatin A)
- BCAT1 (branched chain amino acid transaminase 1)
- CDCA7 (cell division cycle associated 7)
- AK5 (adenylate kinase 5)
- LY86 (lymphocyte antigen 86)
- MARCKS (myristoylated alanine rich protein kinase C substrate)
- MYBL2 (MYB proto-oncogene like 2)
- PSAP (prosaposin)
- TJP2 (tight junction protein 2)
- INHBA (inhibin subunit beta A)
- IL6 (interleukin 6)
- FAM153A (family with sequence similarity 153 member A)
- LYZ (lysozyme)
- MPEG1 (macrophage expressed 1)
- EPB41L3 (erythrocyte membrane protein band 4.1 like 3)
- CST3 (cystatin C)
- LGALS3 (galectin 3)
- SYK (spleen associated tyrosine kinase)
- PLXNB2 (plexin B2)
- CSF2RA (colony stimulating factor 2 receptor subunit alpha)
- GPX1P1 (glutathione peroxidase pseudogene 1)
- KYNU (kynureninase)
- ZC3H12C (zinc finger CCCH-type containing 12C)
- RAB31 (RAB31, member RAS oncogene family)
- HLA-DRA (major histocompatibility complex, class II, DR alpha)
- DDAH2 (DDAH family member 2, ADMA-independent)
- TGFBI (transforming growth factor beta induced)
- PLA1A (phospholipase A1 member A)
- DTL (denticleless E3 ubiquitin protein ligase adapter)
- NPTX2 (neuronal pentraxin 2)
- CFP (complement factor properdin)
- CLIC2 (CLIC family member 2)
- HLA-DRB1 (major histocompatibility complex, class II, DR beta 1)
- IL1A (interleukin 1 alpha)
- HLA-DMA (major histocompatibility complex, class II, DM alpha)
- RNASE6 (ribonuclease A family member 6)
- MS4A6A (membrane spanning 4-domains A6A)
- CYRIA (CYFIP related Rac1 interactor A)
- FCN1 (ficolin 1)
- BASP1 (brain abundant membrane attached signal protein 1)
- ST8SIA1 (ST8 alpha-N-acetyl-neuraminide alpha-2,8-sialyltransferase 1)
- FCER1G (Fc epsilon receptor Ig)
- MS4A7 (membrane spanning 4-domains A7)
- HLA-DPB1 (major histocompatibility complex, class II, DP beta 1)
- TCF4 (transcription factor 4)
- MYOF (myoferlin)
- RNF144B (ring finger protein 144B)
- SIRPA (signal regulatory protein alpha)
- RNF157 (ring finger protein 157)
- DDX21 (DExD-box helicase 21)
- BANK1 (B cell scaffold protein with ankyrin repeats 1)
- KRT5 (keratin 5)
- HLA-DMB (major histocompatibility complex, class II, DM beta)
- CXCL8 (C-X-C motif chemokine ligand 8)
- PCLAF (PCNA clamp associated factor)
- LST1 (leukocyte specific transcript 1)
- TRABD2A (TraB domain containing 2A)
- AIF1 (allograft inflammatory factor 1)
- IRS2 (insulin receptor substrate 2)
- CD86 (CD86 molecule)
- HEG1 (heart development protein with EGF like domains 1)
- HNMT (histamine N-methyltransferase)
- IL13RA1 (interleukin 13 receptor subunit alpha 1)
- GPR157 (G protein-coupled receptor 157)
- YES1 (YES proto-oncogene 1, Src family tyrosine kinase)
- IL7R (interleukin 7 receptor)
- FHL2 (four and a half LIM domains 2)
- HLA-DPA1 (major histocompatibility complex, class II, DP alpha 1)
- MAL (mal, T cell differentiation protein (MAL blood group))
- TUBB6 (tubulin beta 6 class V)
- HBB (hemoglobin subunit beta)
- TXN (thioredoxin)
- PCSK5 (proprotein convertase subtilisin/kexin type 5)
- SLC15A3 (solute carrier family 15 member 3)
- ADAM28 (ADAM metallopeptidase domain 28)
- PALM2AKAP2 (PALM2 and AKAP2 fusion)
- NUSAP1 (nucleolar and spindle associated protein 1)
- CXCL3 (C-X-C motif chemokine ligand 3)
- NELL2 (neural EGFL like 2)
- RIN2 (Ras and Rab interactor 2)
- ACVR1C (activin A receptor type 1C)
- HBA1 (hemoglobin subunit alpha 1)
